type 4 melanocortin receptor binding (GO:0031782)
Homo sapiens, miEAA, GO Annotations indirect mature

microRNAs (3):
hsa-miR-21-5p hsa-miR-335-5p hsa-miR-488-3p
